Organism: Homo sapiens
Source: Human Phenotype Ontology gene annotations

Genes with this phenotype in their diseases (2):
- HOXA13 (homeobox A13): hand-foot-genital syndrome (OMIM:140000, 1/1)
- CHSY1 (chondroitin sulfate synthase 1): Temtamy preaxial brachydactyly syndrome (ORPHA:363417, occasional)

Phenotype: Tibial deviation of the 5th toe
Identifier: HP:0100347
Parent terms: is a Deviation of the 5th toe
